Tympanoctomys barrerae: curated Gene Ontology annotations
Source: UniProt-GOA
Evidence codes: ISS sequence or structural similarity

melanosome organization (biological process, GO:0032438)
- Apoe (Apolipoprotein E): involved in, ISS

extracellular exosome (cellular component, GO:0070062)
- Apoe: located in, ISS

extracellular region (cellular component, GO:0005576)
- Apoe: located in, ISS

extracellular vesicle (cellular component, GO:1903561)
- Apoe: located in, ISS

mitochondrial inner membrane (cellular component, GO:0005743)
- MT-CYB (Cytochrome b): located in, ISS

multivesicular body, internal vesicle (cellular component, GO:0097487)
- Apoe: located in, ISS
